Gene set: Esophagus - Gastroesophageal Junction Male 40-49
Species: Homo sapiens
Database: Enrichr library GTEx Tissues V8 2023
Set type: genes expressed above or below average in a tissue or tissue sample
Resource: https://gtexportal.org/home/

Up-regulated or higher (42):
ADCY5 ANKS1A ANTXR2 CACNB2 CHRM3 COL4A5 COL4A6 CYSLTR1 DGKG DHX35 DMPK EML1 FGL2 FOXF1 FOXF2 HIF3A HOXA3 HOXA4 HOXB3 HOXB4 HPSE2 KCNMB1 MAGEB17 MEIS1 MRGPRF
MYH11 MYOC NKX6-1 NRP2 NTN1 P2RX2 PPP1R12C RBPMS RGMB RSPO3 SEMA3A SEMA3E SLC1A7 SMTN SYNM TOX2 ZNF503
